Organism: Mus musculus (genes given as human orthologs)
Source: Harmonizome dataset Allen Brain Atlas Adult Mouse Brain Tissue Gene Expression Profiles
Set type: tissue
Association: gene-tissue associations by differential expression of gene across tissues
Measurement: gene expression by in situ hybridization

High expression (1644):
ABCG8, ETNK2, TAF6, RHOT2, YARS2, ARHGEF2, NOL10, SH2B1, HELB, PITX3, GPR68, ABHD5, SCNN1B, CREB5, UBE2T, HSF2, MTARC1, FOXR2, CFAP57, RTEL1, TGS1, PLSCR4, ATP5F1C, CLDN6, MAGEB1,
DTNA, USH1C, NAT2, PIN1, FMO4, FBN1, EIF3G, ZNF383, CSNK1G2, SULT1C2, NXNL2, PIGF, PIR, KIF11, EPS15L1, KDM8, GPR150, NDST2, TMCC3, KRT23, OTULINL, C8B, DCAF4, SMARCE1, MZT2A,
CFAP298, HOGA1, SSTR3, WIPF1, TCP11L1, REC8, XKR8, ESPL1, ZNF267, FKBP14, POP4, TMEM108, UVRAG, MRPL13, SLC44A3, C1RL, SLK, MOB1B, EIF4A3, GOSR1, ICAM2, SSTR5, FBN2, PRCC, REXO2,
PPCS, RHBDF2, METTL4, STAT6, MTRES1, ARF6, RAB3IL1, INHBE, NRAS, PIK3CG, MFAP4, GPCPD1, USO1, ZNF317, P2RX7, CYP27A1, OR11L1, KANK2, TRAF2, NRTN, FAM180A, FGFR3, NDUFV2, OR52J3, HYAL3,
OR51S1, TNFSF13, SNED1, CCR9, CDH17, MPPE1, WDHD1, C5AR2, POC1A, CNOT4, NCKAP1L, STK3, INO80, PSMD4, OR6K2, PRDM9, FRMPD1, LAMB2, ANKRD13D, CCNO, ACER2, ADGRA2, NCR1, CLMP, OLIG2,
IFNAR1, POMC, OSBPL1A, CD7, HS3ST1, FRRS1, SNX24, FCGRT, SCARF1, ANKRD29, GPR119, ARMC12, PAG1, SLCO4A1, SPTA1, AKR1D1, MRPL18, MNMIP1, PIPOX, EXOSC2, NDP, CD300E, NNMT, MPHOSPH10, VILL,
ACOT12, ADAMTS4, HAX1, PARP16, ADGRF2P, CCL13, MCOLN2, APOA2, FAP, MRPL1, ARHGEF12, DTYMK, PLEKHG6, ITIH2, CCDC126, PYGO2, BCO1, TLX1, CHST14, PROSER1, ASXL3, ANKRD33B, PPIP5K2, SLC27A2, SCAMP4,
MTREX, STAC2, MRC2, BCL9L, AQP3, ZNF385A, RBMX, FAM110C, RPL27, NME3, TSG101, PRKRIP1, RELA, ANXA10, PDSS1, HADHA, HIC1, HOXD8, EEF2, CXCL16, MIER2, FST, MTHFD1L, LRRC39, ZDHHC5,
HPDL, NEU1, SPTY2D1, MITD1, PHGDH, KRT7, HPGD, OSR1, IL6, TCL1A, NUDT9, EDARADD, CLK2, ENG, MTARC2, CSRNP1, KIAA1614, ENTPD2, PDHA1, TBC1D7, OR9Q1, AGBL3, THAP2, CHIA, AGPAT2,
CYP2U1, SFRP2, MPDU1, ZZEF1, ETFRF1, PLA2G2C, SLC25A20, USP25, EIF2B4, LIF, KIAA1191, TP53BP2, IGFBPL1, FAM217A, HIP1, GRK2, PLK3, SYNRG, LAMC1, ENPP6, GNAT3, NELFE, PAPOLA, LYPLAL1, P2RY12,
HGSNAT, IFITM3, CHST15, TGFB3, KPTN, UCP2, CYP39A1, ZNF250, MXD3, MARCHF8, ALPK1, TBC1D10A, SLC26A2, PRKD3, CDC34, MCM5, RAB28, MRPS31, STX18, OR4D6, UBE2F, ESPNL, PDK4, PCIF1, IGFBP3,
B2M, SNTA1, BAX, DPPA5, PKD2, STYK1, PKN2, MMUT, FOXO1, COL9A3, AP5S1, DNASE1L3, ZBTB35, CYP2C8, INHBB, SEPHS2, ZFP42, ITIH1, FBRS, NEK2, CFAP206, CLCA1, MIPOL1, RPAP2, TGFB1,
MIGA1, IQUB, FREM1, PLIN2, TRIM25, CARNS1, FKBP7, GALK1, MAVS, RAPGEF3, AKAP8, PCTP, BEST1, CORO2A, MCOLN3, FSTL3, ABCB7, SGK2, KANSL3, GRIN3B, TEK, ZNF658, ANKAR, FIMP1, CEP70,
FCGR2B, CHCHD6, CCDC54, TRMT5, TSEN54, ADGRG4, TEAD1, DIABLO, TMPRSS6, AGMO, FRMD4A, CD22, IRF1, NOP53, FOXC1, FBXL15, SFXN4, CYSRT1, ADGRG7, CWC22, PHF7, STIL, TMEM100, CD74, PLAAT5,
SPATS2, GPR39, LYPD3, TNS2, TKTL1, FETUB, LYZ, GDF5, PROC, ISY1-RAB43, COPE, COX10, DTNBP1, SOSTDC1, PPIB, LEPROTL1, CD48, VTA1, OGDH, CCDC106, TBXA2R, PPARG, SUCNR1, TRIM71, YIPF6,
SLC12A2, ZNF488, HTR3B, SORT1, KIF5B, NRARP, SP110, SLC6A12, MND1, RHCG, DHRS11, HOOK2, FBXL21P, TRMO, MCUR1, CCP110, DAZ2, QKI, PPM1G, YIPF7, COL1A2, NCSTN, PIGP, LMX1B, RMI1,
MS4A3, OTUD7B, JAML, CD81, CAMKMT, DIS3L2, ABHD2, EXOC3L2, CXCR6, TRAF3IP3, KMT5C, TCP11X2, GOLPH3, CCR6, XPA, ETV6, GPS2, TMEM101, SLC35D4, TBC1D9, SSPOP, SYVN1, ERGIC1, SCPEP1, COX7A2L,
RPS10, TPP1, MYBBP1A, AGA, CAPNS1, NCAPH, GCA, CCDC177, CDK5RAP2, NPFF, CENPF, CASQ1, CCR3, IL21, ARPC1B, E2F1, MYSM1, LDLRAP1, HSD3B7, FOXD1, MTRR, VARS2, ERLEC1, GOLGA1, ERCC8,
MAPK1IP1L, HMGCS2, SPRYD4, PDLIM2, DPF2, TDRD9, ALKBH3, PLEKHM1, SLC35A3, ACTR6, LRP5, ADGRF3, MRPL49, PRSS33, CEP20, APAF1, FOLR1, NFKBIE, FGD2, MEGF6, ITIH5, ASGR1, MMS19, SOD3, LRG1,
SH2D1A, PROM2, CLHC1, MOAP1, RRP36, SERPINH1, NCOA2, ITGAL, SLC25A25, SEC11C, SHMT1, ASAH1, C6orf15, PRSS27, ADRM1, SNRNP40, HOXC4, DQX1, HSPD1, ADI1, KRT84, ZC3H12B, FBXW9, NIBAN2, PHOX2B,
LAG3, OLFML1, TOR3A, MICALL1, TAX1BP3, RBSN, ILK, WDR55, DAAM2, RGMB, GOT2, TAF4B, GTF2E2, SERPINI2, CLEC14A, H2BC10, IL6ST, CNOT8, ARMH3, NABP2, CYP1A2, CENPB, SPACA9, SCNN1G, CCR1,
CPED1, CLDN10, NUDT21, SGK1, SAMD4B, CPAP, SIRT3, GDF7, HS6ST1, ATAD2B, MCAT, P2RY13, CD247, SLC19A1, ADAM29, NKG7, SPAG6, CCAR2, MSX1, PIGQ, EFCAB14, FAM216B, TSPO, HPS4, NANS,
HEPH, EBI3, PSMA1, CNOT2, ZNF280B, CCR7, GJA5, TAX1BP1, OSER1, TSSK3, ALOX12B, ANKMY1, CCRL2, TRAPPC2L, NDUFS4, SLC27A1, EIF2S3, ZNF595, ZSWIM3, TINAGL1, TIMD4, MMP15, MRI1, LDAF1, IGF2,
ANK1, SALL2, IL13, ALDH7A1, MAPKAPK2, MYO1C, ARHGEF19, MTUS2, COIL, PRAM1, TRPC5, AMPD3, NYX, LEO1, SBSN, ABCC10, MRGPRF, CCDC38, WLS, LOC81691, FAM120A, GRK1, DNMT3L, MRPL47, ADAMTSL5,
MEF2B, EXOSC1, SLC22A25, MBNL3, MYOF, GLTP, BAMBI, GPR84, PICALM, CITED1, CLDN18, EFEMP2, ACKR4, ADGRA3, ELOVL4, TSSK1B, ACTA1, TFRC, LETMD1, ADRB2, PFDN1, ABHD17C, UNC13C, CFAP91, TVP23A,
ME2, PSPH, ZFYVE1, ZNF416, RAB2B, IGF2BP2, ENKD1, GIPR, MYH4, TEX55, H1-2, REEP5, HRAS, HDAC5, FZD4, SLC75A1, SMIM8, ERCC3, MPC2, ZSWIM7, ACSM2A, P4HB, PCK1, GRTP1, PAF1,
PDE6A, GAS6, TBC1D1, ARL4D, RBL1, RFC3, DSTN, TBATA, EXO5, WDR36, CYBA, TKFC, SOX17, MYO5C, ICA1, ZNF24, C1GALT1, S1PR2, TMEM220, SPATA19, SUSD1, NT5DC2, ACOX2, HOXA9, TNFSF12,
FBLN5, PHKB, DLST, SEPTIN1, ADCK5, EIF2A, ID1, CD302, STEAP1, SLC13A4, B9D2, SLC16A4, IL1R1, PIDD1, PTTG1IP, POU2F3, CYB561D2, LOC152586, ESM1, SORBS1, HOATZ, DVL3, SEMA7A, ERCC6L, ODF2L,
SLC35G1, POLE2, PDGFA, SLC35D3, GPT, LRRC32, LMNA, HMX2, ZNF598, OGFOD3, EPHX1, OXA1L, YBX3, SREBF1, COL1A1, LRRK2, TRNAU1AP, SIGLEC1, IDNK, ADRA2C, SF3A1, LRP6, NRM, MRPL17, DNAI7,
GGACT, STK24, PABPN1L, DNAJC5G, LPAR3, SLC25A31, STEAP4, SNX18, SLC28A1, BMP6, SERPINB1, MYO1D, NOL8, DCTPP1, ADAM21, TRIML1, CLEC6A, STRIP1, CILK1, GUCA1B, UPF1, ARID5A, PNPLA2, WNT11, MYOC,
FZD2, RHOG, ETV2, FASLG, TBCCD1, PSMB3, KLHL21, WDR86, SDS, CIDEB, MED12, HADHB, FIRRM, GIGYF2, GPR108, MUTYH, TPMT, ACTRT2, NUP43, MIXL1, HAGH, ZBTB24, ATP6AP2, RINL, TXNL4B,
PP2D1, THYN1, SPEF1, AADACL4, PRR15, ELK3, ALDH6A1, GRB7, SPACA1, ARHGAP45, TGM5, MOB3B, SLC29A4, ELF2, MAP1A, ZNF790, NAF1, HNF1B, CCR5, C8orf82, HP, HBP1, ADGRG3, HSH2D, SVEP1,
ADPGK, C12orf71, FANCM, RNF207, GLE1, SSRP1, ALPL, C16orf46, TRAF5, PIGV, KNG1, CKAP2, LPAR4, HNRNPA2B1, PGF, LCORL, THBD, TLN1, SCX, KAZALD1, EMB, FLJ22184, ATF3, LYSMD3, YAP1,
TMEM237, C19orf25, GZMH, GPR176, ENPP2, AUH, FBXW10, GSTO1, RASSF8, TIMM10B, ENTR1, ZNF438, YWHAH, FOXO4, MAFB, AK1, NEURL1B, SLC39A4, PDCD11, FNDC3B, CPB1, MARCHF3, MYO7A, ADCY10, SLC30A1,
TNFRSF1A, ROM1, MMP28, TIGD3, HIGD1A, NUMA1, EPX, RNPEPL1, CCDC70, CD82, GSDME, AP5B1, TAS2R39, NCKAP5, OR4D5, OPTN, MIP, MMP11, CIC, TWIST1, TIMM17B, REN, DET1, C3AR1, ADAM17,
UBE2V1, OR1N2, SLC25A30, PCOLCE, CXCR5, SFRP1, FGB, IMPA2, ADGRE1, ZCCHC4, SPINDOC, NECTIN2, SLC15A5, NUBPL, RPS13, TRIM17, ABCD4, RAD54L, NR4A2, PDLIM4, HIGD2A, ITGB3BP, TMEM205, CPS1, FMO5,
CD320, NAALADL2, DDI2, HOXC5, PRPF4, ADAM12, CEACAM1, AREG, ERMAP, PRSS23, CCL2, CAB39L, CCL1, SERPINB9, PPM1L, SAXO1, MPI, TRIM56, ADAMTS12, NAAA, SCIN, BGN, ACAA2, ARMH1, RNF185,
HPS1, PRSS36, PAFAH2, CCDC85A, MSR1, AXL, DDX3Y, CRBN, ARSI, CA12, PIEZO2, DRC3, VAMP8, PLIN4, MYH11, ASPHD2, COX14, PHRF1, PRXL2A, PCDHGB7, ECSIT, CSRNP2, LCP1, CD226, ABHD3,
MRPS24, DHTKD1, F11R, OCA2, DUS1L, TKT, SEC61G, LIM2, GPX8, PLEKHF1, INTS2, LSAMP, KLC2, SLC36A3, SLC25A36, C19orf67, COX6B1, TRARG1, RIN3, CAVIN1, BTNL2, MLLT1, SLC5A6, RBM15B, SPATC1,
CIMIP6, HOXA4, SLC25A3, HGFAC, ERCC4, CTNND1, SLC24A5, RANBP10, WDR31, ESCO2, KIAA0513, PHPT1, CCDC22, ETHE1, PGAP6, SCYL3, WSCD1, FGF9, NEMP1, ROBO4, BST1, KCNE2, ANKMY2, IGF1, WHRN,
THBS1, ATP5F1A, CEP85, WDR76, EXTL2, ALKBH1, XRCC2, RPUSD4, WDR46, RNF40, TXNL4A, CASZ1, NDUFA7, MR1, S100A3, SLC12A9, BACC1, GNAS, RPTN, SDSL, DCXR, CD19, ACE2, LAPTM4A, ELK4,
SLC22A16, RIBC1, EVI2A, HOXB9, PTGIR, ECRG4, PARP9, TEAD2, DISC1, AGPAT4, TRIM24, PPM1D, PRICKLE2, METRNL, NANP, PTBP3, BBS7, AQP4, ACTN4, TRMT9B, ZKSCAN8, BOLA1, COX7A1, RBP1, RCOR1,
IGFBP7, EPN3, ACTL9, ENTPD5, ACE, MORC4, POLR2K, CDX2, GCK, SRBD1, MPP7, SYTL1, BUB1, ATP5PD, PRRG2, C1R, CLDN8, RASSF7, TIMM50, SPAG1, GPR174, TCIRG1, LARP6, GET3, SLC39A2,
SIN3B, CLEC16A, PDGFB, TMCC2, TTR, CCNG1, TMEM11, ATL3, UTP4, GSN, EDA2R, CCDC83, PGCKA1, BEST2, SLC4A5, CCDC63, RAD51, CFAP299, KCNJ10, GKN1, SUN5, NPR3, ADAM18, C1orf115, VNN1,
NAT1, TMEM26, RFX2, RABEPK, TAP1, EGFL7, SCG3, GCM1, SNX11, COL8A1, SPIB, INHBC, KDM6A, COLEC12, ATP2C1, CES4A, FSHB, IGSF3, SSUH2, MDK, BDH2, SAMD8, CMTM3, CCDC13, NMD3,
TTC12, SMPD1, PIK3R1, PPP2R1B, SIRT5, CKM, FN1, TAAR5, PLA2G15, TAF1D, TAS2R14, XYLB, SLC12A7, TFDP1, DTX2, HARS2, EML6, CCND3, ZNG1A, TSC22D1, LCP2, PLA2G7, PGPEP1, SLC68A1, HYCC2,
RETSAT, TTC21A, CNTFR, CENPE, BCL2L2, GJB6, GLUL, PATE2, TUT7, RIMKLA, SULF1, INPP1, PPM1B, SUSD6, MRPL58, RAN, CNTN5, STARD9, PSEN1, SOX4, NUP210, ARHGAP44, GNPNAT1, FANK1, MRPL36,
ENTPD3, SEMA3B, PDZK1IP1, NOTCH2, TBC1D2B, HIGD1C, UBE2W, PRLR, CYB5D2, CBY1, CSHL1, PDZK1, FSD2, ZYX, SLC46A3, PKIG, DNAJB9, USP54, ATP1B4, KDM4B, PTAR1, SEPTIN7, USB1, MPL, CPN1,
ALDH9A1, MAP3K20, BSX, IL1R2, ZNF316, METTL23, TIMM44, KRTCAP2, ZNF691, PDGFRB, POLR2D, MAPK8IP2, C16orf90, KCNQ4, CARD9, MS4A1, MRPL45, CCL20, GLUD1, ITGB4, GSTM5, FAF1, DNAAF11, MAPK13, GJA8,
SLC31A1, ASPDH, PLD4, STK32B, PGLS, NKAPL, ZFP28, TPCN1, DHX32, CACNA1C, FBXO2, SRXN1, CFB, F2, ITGA1, SCRT1, JPH2, RAB13, FFAR4, COL8A2, NHLH2, SETD7, STRC, GSTM4, PKD1L2,
CEP57L1, RTL4, THEM5, TMEM144, GATA4, CYSLTR1, DNAJC19, KNL1, TRPC4AP, FXYD1, CGRRF1, LEFTY1, ASB2, APOC4, GLIS3, LZTS2, BMP2K, PSENEN, NFE2, RANGAP1, RUNX3, ATP1A4, LSM11, KRT5, KRT81,
CAPN3, AOX1, SH2D4B, WDR62, PPP4R3B, SLC20A1, MGP, MMP9, RNF144B, ST3GAL3, RPS20, SLMAP, SLC38A2, STK4, ZDHHC9, FOSL1, AHRR, TMEM98, PRSS16, SHH, CLIC1, BRPF1, RPS6, SNAI1, HOXB2,
REX1BD, DKK4, PPFIBP2, MOXD1, TERT, TMEM97, KYAT3, TMEM140, WASHC4, SLC43A1, WDR5B, SLC18A1, ARMC6, CRB2, AQP5, PTH1R, YWHAZ, RCC1L, MRPS18B, AKAP13, TMEM125, BMPR1A, RUBCNL, CST9L, INPP5J,
PLA2G4D, LPXN, COL6A1, GPN2, MYO1H, CPNE2, NUDT12, ZNF580, PAX9, SYT13, FANCE, ABCC1, LRRC8E, SERPINB13, ADA, CHID1, TCIM, DUOXA1, SPP1, CORO6, EMP3, TLK1, HS1BP3, HSP90AB1, PCGF2,
RIBC2, MIDEAS, PSMD12, UGT2B7, ADAT1, CCDC117, C9orf78, DNER, FKBP9, SSR4, CRYGB, TCAF2, CNOT1, UPP1, CYYR1, NHEJ1, EFCAB7, UGP2, SLC12A4, PYGM, RAP2C, CNNM2, POLD4, MRPS18C, TBX10,
MATN1, UBAC1, SLC71A2, CDC37, MCEE, SLCO5A1, ETS1, ITM2A, SLC9B2, TMEM117, TNS4, RNF138, DBT, SPMIP3, ATG10, CDYL, ZNF474, SOAT1, QPCT, R3HCC1L, OGFOD2, DRAM2, KCNJ8, AP4B1, TARBP2,
CEP72, DSG1, LKAAEAR1, PRXL2C, CFAP65, GALNT11, EIF3J, S100A16, GCC2, NEK5, PGD, PSAP, CASS4, NEFH, KLRD1, CRHR2, CD164, SYPL1, CHAD, AS3MT, NAT9, PELI2, GXYLT1, HDAC4, QPRT,
NELL1, FBLN1, NDFIP2, CLDN1, JARID2, RBIS, PKP1, STAP2, BCAT1, RASSF2, RNASEH2A, BLVRB, NDE1, GNPAT, KL, POLR3E, DHRS3, TEX35, KLHL24, FOXH1, ST7, CELA1, HLCS, CAPSL, G3BP1,
TMEM60, CLDN2, VWA3B, MAN2B1, ZNF560, RIGI, GTF3C4, HMX3, DGKQ, GASK1B, MTUS1, CCDC171, MAPK15, FERMT1, RHBDF1, HSPBAP1, CLNK, TSLIG3A, OMA1, CP, MIMS1, INTS3, MRPS28, KCNK13, SAPCD2,
PDIA4, AHCYL1, ITGB5, LAMB1, UBE2D2, GGT1, PAPSS2, GAST, CHRAC1, SUMO3, ZNF467, DDX42, MIOS, MAPK12, TDRD5, KIF12, ZW10, LOX, PPOX, SUV39H2, DGKK, MRPS23, LRRK1, TRIM60, RBKS,
COL15A1, RTP1, MAP4K1, NDUFA2, NEXN, ITPRIPL1, ATP5PB, ZBTB48, DOCK5, ABHD11, SERPINA5, BORA, HES6, TARS1, ELOVL3, SFXN2, CXCL13, AGTR1, VAT1L, ITPK1, PCDHB1, ANAPC1, SERPINF1, INPPL1, EAF1,
TM6SF1, SCP2, F2RL2, GATAD2A, TEDC2, NBR1, SLC1A5, DSG3, OTOL1, FMN1, PHLDB2, RPS27L, KDM5C, SPRR3, FAM241B, TNFRSF12A, CD6, EDF1, LIFR, IFT57, FZD1, SYN3, ST13, TEX38, KRT25,
TTLL3, RXFP4, HNF4A, BCS1L, ARHGAP33, TRIR, ERLIN2, CDC27, LRRC14B, HYLS1, GRXCR2, C1QTNF5, LRAT, VPS4A, ALDH16A1, DCDC2, PLAC8L1, LOC100652824, ANXA5, MRRF, CCDC60, TSPAN9, PACS2, STARD13, SLC47A1,
C8orf33, FAM90A1, WFIKKN2, CTSA, MRGPRX4, LPAR2, EFL1, TOR4A, TP53RK, PGGT1B, CLTB, DEGS2, UACA, SH3BGRL, SOX13, GFPT2, MED26, CEP57, SH3BP1, TAT, ADORA2B, ARRDC1, SCUBE3, CDH3, ZFAND3,
FLT1, PCDHGB6, ACACB, MTBP, EFEMP1, TRIB2, LYRM9, SLC46A1, ST6GALNAC4, CFH, PANK4, UBE2A, SNX4, CALML4, CFAP54, GLDN, C11orf24, C12orf60, MED27, LYSET, AZIN2, BTG4, FASN, PITRM1, TRPC6,
PSORS1C2, CHIC2, CCNT2, LOC101928220, LAT2, SMC1B, PDK3, FGF6, GTSF1L, MAPK4, BCAM, TBX20, FLI1, TMEM168, LURAP1, TET3, CNOT10, PRR32, AUNIP

Gene list: r5 part of posteroventral cochlear nucleus
